Organism: Homo sapiens
Source: Gene Ontology annotations
Aspect: biological process
Evidence codes: IC inferred by curator; IDA direct assay; IEA electronic annotation; IGI genetic interaction; IMP mutant phenotype; ISS sequence or structural similarity

Genes annotated directly (29):
- ACTG1 (actin gamma 1): involved in, IMP (occurs in endothelial cell) PMID:25705373
- ADRA2A (adrenoceptor alpha 2A): involved in, IMP PMID:17655843
- ANXA1 (annexin A1): involved in, IDA PMID:25664854
- ARFGEF1 (ARF guanine nucleotide exchange factor 1): involved in, IMP PMID:22084092
- CCN4 (cellular communication network factor 4): involved in, IEA
- CLDN1 (claudin 1): involved in, IMP (occurs in zone of skin) PMID:28412298
- CLDN3 (claudin 3): involved in, IMP (occurs in ovarian surface epithelial cell) PMID:16103090
- CLDN4 (claudin 4): involved in, IMP (occurs in ovarian surface epithelial cell) PMID:16103090
- CLEC7A (C-type lectin domain containing 7A): involved in, IMP (occurs in keratinocyte) PMID:24721111
- DDR2 (discoidin domain receptor tyrosine kinase 2): involved in, IEA
- DMTN (dematin actin binding protein): involved in, ISS; IEA
- DSC2 (desmocollin 2): involved in, IMP PMID:31967937; IEA
- DUOX1 (dual oxidase 1): involved in, IGI with DUOXA1 PMID:19339556; IEA
- DUOX2 (dual oxidase 2): involved in, IGI with DUOXA2 PMID:19339556; IEA
- HBEGF (heparin binding EGF like growth factor): involved in, IMP PMID:17655843
- HMGB1 (high mobility group box 1): involved in, IEA
- HRAS (HRas proto-oncogene, GTPase): involved in, IDA PMID:23027131
- HTN1 (histatin 1): involved in, IDA PMID:18650243; IDA PMID:28542418; IDA PMID:34233061
- HTN3 (histatin 3): involved in, IDA PMID:18650243
- INSL3 (insulin like 3): involved in, IDA PMID:23539510
- ITGB1 (integrin subunit beta 1): involved in, IDA (occurs in fibroblast of lung) PMID:26763945
- KANK1 (KN motif and ankyrin repeat domains 1): involved in, IMP PMID:22084092
- MIR29A (microRNA 29a): involved in, IMP PMID:25058496
- MYLK (myosin light chain kinase): involved in, IDA PMID:15825080
- OPN5 (opsin 5): involved in, ISS; IEA
- PRKCE (protein kinase C epsilon): involved in, IMP PMID:17603037
- PTK2 (protein tyrosine kinase 2): involved in, IDA (occurs in fibroblast of lung) PMID:26763945
- TMEM97 (transmembrane protein 97): involved in, IMP PMID:34233061
- VTN (vitronectin): involved in, IC PMID:8837777

Genes annotated directly: involved in, ISS (4):
- REG3G (regenerating family member 3 gamma)
- OCLN (occludin)
- TINCR (TINCR ubiquitin domain containing)
- REG3A (regenerating family member 3 alpha)

Further genes annotated to more specific terms (35):
SMOC2, FERMT1, PLG, F2, NFE2L2, SERPINF2, TBXA2R, HRG, PLAU, FOXC2, MTOR, EMILIN1, MIR451A, F2R, PRDX2, VEGFB, F3, THBS1, CD36, ANO6, F12, USF1, ENPP4, ST3GAL4, THBD,
MIR221, XBP1, APOH, RREB1, F7, HPSE, PLAT, SERPINE1, FERMT2, EMILIN2

GO term: positive regulation of wound healing
Any process that increases the rate, frequency, or extent of the series of events that restore integrity to a damaged tissue, following an injury.
Identifier: GO:0090303
Parent terms: is a regulation of wound healing; is a positive regulation of response to wounding
Regulates: positively regulates wound healing
Child terms with annotated genes: positive regulation of blood coagulation (26); positive regulation of vascular wound healing (6); positive regulation of wound healing, spreading of epidermal cells (6)
